Phenotype: resistance to chemicals: decreased (cobalt(2+))
Species: Saccharomyces cerevisiae S288C
Database: Saccharomyces Genome Database phenotype annotations
Parent terms: is a resistance to chemicals: decreased

Genes whose perturbation gives this phenotype (1):
- HIP1 (histidine permease): null, classical genetics, tolerance increased with histidine addition PMID:9790586
